Organism: Homo sapiens
Source: ChEA3 tissue library, lymphatic
Content: genes co-expressed with the factor in samples of this tissue

Co-expressed genes (300):
ZNF676, ACAN, SEMA3E, PCDHB18P, ESRRG, DPY19L2P1, KCND2, HTR1F, AC005477.1, PCLO, RP11-656G20.1, MTND3P22, CELF3, STK32A, BRAFP1, SEZ6L, ZMAT4, ZNF536, PSAPL1, ZIM2, PKIB, SLC8A2, IRX2, SOD2P1, SGO1P1,
RCOR2, SPATA46, AC004022.8, RP11-211A18.2, UBE2V1P11, SALL3, ZNF859P, RP11-65E22.2, AL357140.1, RP11-560B16.5, USH2A, SOX1, OR7C1, RP11-551G24.3, RP11-321E2.8, REXO1L6P, RP11-321E2.9, SAGE2P, CUL4AP1, AKIRIN1P1, ATOH1, RP11-713C19.2, RP11-272P10.3, NEUROD4, RP11-321E2.7,
GRXCR1, LUZP4, FAM166AP2, RP13-492C18.2, DYNLL1P1, RP11-160C18.2, C2orf69P3, VN1R69P, OR4C13, AK4P6, YPEL5P3, UNCX, RP11-301G23.1, RP11-447H19.2, MTCO1P21, C18orf63, AC136352.2, AL356806.3, PAICSP4, RP1-203P18.1, CRIPTOP2, HMGB1P46, MTND1P35, MTND5P8, OR4D9,
CTC-575C13.4, RP11-311D14.1, RP3-481A17.1, RP11-568G20.2, DNAJB3P, XPOTP1, KCTD9P3, TFAP2B, AC009948.7, AC092568.1, CICP9, AC104131.1, ADAM24P, RP1-136J15.5, CEACAMP11, VTI1BP4, CCER2, OSBPL9P2, RPS3AP39, RP11-249L21.4, RP5-837M10.1, CDK5R2, CBLL2, RP11-666O2.4, GAPDHP24,
CLK2P1, FAM90A17, AP000361.2, SHC1P1, ADAM11, EZH2P1, RPL18AP15, RAC1P4, BARHL1, POU4F2, RP11-552O4.2, IGFBPL1, POU1F1, CTC-441N14.4, KCNMB3P1, KCNJ18, RP11-25J3.2, RAX, PTTG3P, SPMAP2, ACTL6B, ZNF479, MSI1, PRDX1P1, SNRPD2P1,
KRT18P20, AQP10, RP4-614C10.1, TAC3, SKA2P1, SLC31A1P1, RBFOX1, BCRP7, ISL1, HNRNPH1P3, SHISAL2B, ELOA3BP, RP1-99E18.2, RP4-792G4.3, RP6-159A1.2, THAP12P1, RP1-4G17.5, AC016734.2, YWHAEP5, USH1G, PCDH8, SLITRK1, AC021106.1, RP11-20I20.1, HEPACAM2,
CACNA2D1, DUX4L32, PANX3, CHST9, MTCO3P43, EIF4BP2, INSM1, RP11-234A1.1, CD164L2, SSX9P, POLR3DP1, RP11-697H10.1, LRTM2, TMEM25, BCO1, ZPR1P1, HNRNPCP6, SINHCAFP2, CEACAMP10, DACH1, ASIC4, CNTNAP5, TTLL8, KLHL10, NACA2,
ATRNL1, BEST2, CHEK2P2, SYT8, FDPSP2, PBOV1, ELAVL4, PSG6, TCP10L3, CNPY1, RPS3AP34, PCNPP5, RP13-638C3.6, RGS8, TPI1P1, CHCHD2P6, RPL7P11, TTL, PCDHB12, CRHR2, SLC13A1, NRXN1, SLC47A2, HMGB1P11, FCN2,
LDHAL6FP, SHC3, ELAVL3, KRT36, KCNH7, RP1-179P9.3, MSH4, PHYHIPL, CYCSP48, AHCYP4, LMOD2, RP11-475E11.9, TMEM253, KCNB2, SPHAR, CFAP61, YWHAZP4, AC145141.1, DPP10, C12orf56, REPS1, RP11-240E2.2, RP11-101E3.5, GRM8, ATP2B3,
PCSK2, RPS2P48, PTPRQ, MTATP6P26, RP11-369K16.1, NOTUM, SRRM3, CYP2D8P, KCNQ2, HMGN2P3, YBX1P1, RP11-404F10.6, TMEM240, PHB1P5, ADGRA1, ALLC, FEM1A, LONRF2, NANOGP1, SPDYE7P, DBF4P1, NPM1P35, TMEM215, RP11-79L9.2, POU5F1P4,
RP11-522B15.6, RP11-529F4.1, RRM2P3, FZD3, CCDC187, MC2R, ATF4P3, RP11-886H22.1, TRIM45, PSG9, NHLH1, ZNF214, AQP4, POU3F2, AC234582.1, CTB-16J4.1, PDIA2, KIRREL2, TEKT2, NKAIN2, COL22A1, CELSR2, AC104057.1, PSG1, RP11-488L18.1,
SERINC4, YWHAZP2, PCDHB3, VWC2, SSXP10, DPPA4, CPNE6, HNRNPA1P15, TDRD5, RPH3A, RP11-360O19.5, KLF2P4, UNC79, TUBB8, PRKG2, ADCYAP1, THSD7B, SPATA2P1, TSNAX-DISC1, FAXC, CAVIN4, DLX4, MCOLN3, NUFIP1P1, KCNH6

Transcription factor: CSRNP3 (cysteine and serine rich nuclear protein 3)
